Organism: Homo sapiens
Source: Enrichr library Rummagene signatures
Set type: gene sets mined from supplementary tables of open-access papers
Resource: https://rummagene.com/

Labelled down (171):
OGN, UGT2A3, AMY2A, HKDC1, DPEP1, EPB41L3, ACTA2, MME, CELA2B, CYBRD1, IDH3A, NHERF1, PBLD, UQCRQ, PNPLA6, COL4A2, PFN2, PGM5, CAVIN3, FABP6, SI, NDUFA6, PCSK1N, KANK2, UFC1,
PLS1, AOC3, APPL1, VILL, CELA2A, STK4, TNXB, ZG16, ABCD3, AKR1C2, UGT2B11, DPYD, ACADS, GP2, ADH1A, OAT, NDUFB4, ACSL5, TPPP3, MATN2, TNS1, VIL1, BCS1L, AKR1C3, APOA4,
CHGA, AKR1B15, ACADM, MAOB, CDHR2, LAMA2, LAMB2, EEF1A1, NDUFA7, SAR1B, COL6A1, EPHX2, ALDH1A1, ADH1C, REEP6, DECR2, MAOA, ACOT11, ATP6V1E1, DPT, MYO1A, ADH1B, CRYL1, AKR1C4, ALDOB,
BCAM, JCHAIN, UGT2B7, PEPD, TST, TNXA, EEF1A1P5, SORBS2, CMBL, MAPK3, DHRS11, AOC1, FABP1, C5, RBP1, PDK3, UGT2B15, AMY2B, ABCB1, PAPSS1, HSD11B2, MUC2, CPT1A, AMY1C, COX4I1,
UGT2B28, TUBB2B, MMUT, GLS, EPS8L3, SRI, FAM3C, MAN1A1, GSTT1, CAVIN1, DBN1, HAGH, CYC1, PADI2, OSTF1, CMA1, UGT2B10, NECAP1, PTGR1, KRT2, UGT2B17, L1CAM, DMD, AMY1A, PDK1,
CRYAB, GALT, MT-ND1, COX5B, TKFC, AMY1B, ENTPD5, CTSD, AKR1C1, SUCLG2, GCG, NUDT19, NDUFA12, DPP4, SUCLA2, DTNA, MEP1A, HSD17B2, GMPPA, H1-10, UGT2B4, CPQ, MISP, SLC18B1, AKR1B10,
MYLK, CHP1, CES2, CTRC, MRPL38, ITGA7, TOM1, OTC, NUBPL, HEBP1, FNDC3A, DERL1, CPA3, BDH2, PCCB, RPA3, LAMA5, CA2, HPGD, COL6A2, ECHDC2

Gene list: PMC10114614-Table3.XLSX-Sheet1-MC N Down
Study: PMC10114614
